hereditary sensory and autonomic neuropathy type 2B
Xenopus laevis, Alliance of Genome Resources disease annotations

A hereditary sensory and autonomic neuropathy type 2 characterized by early childhood onset of distal sensory impairment that has material basis in homozygous mutation in the RETREG1 gene on chromosome 5p15.

Identifier: DOID:0070150
Synonyms: hereditary sensory and autonomic neuropathy, type IIB; HSAN2B; RETREG1-RELATED CONDITION
Parent terms: is a hereditary sensory and autonomic neuropathy type 2
Evidence codes: IEA electronic annotation

Associated genes (2):
- retreg1.L (reticulophagy regulator 1 L homeolog): implicated via orthology, IEA based on RETREG1 (Hsa)
- retreg1.S (reticulophagy regulator 1 S homeolog): implicated via orthology, IEA based on RETREG1 (Hsa)
